Organism: Schizosaccharomyces pombe
Source: PomBase single-locus phenotype annotations

Genes whose perturbation gives this phenotype (6):
- spn4 (septin Spn4): spn4delta (deletion, microscopy) PMID:20123972
- spn3 (mitotic septin Spn3): spn3delta (deletion, microscopy) PMID:20123972
- spn1 (septin Spn1): spn1delta (deletion, microscopy) PMID:20123972
- spn2 (septin spn2): spn2delta (deletion, microscopy) PMID:20123972
- shk2 (PAK-like kinase Shk2): shk2delta (deletion, microscopy) PMID:30089908
- myo51 (myosin type V): myo51delta (deletion, microscopy) PMID:25825517

Phenotype: narrow cell fusion site following mating
A cell morphology phenotype in which the cell is narrower than normal at the point where cell fusion occurred during mating. Normally, the cell expands at the fusion site after fusion takes place.
Identifier: FYPO:0004807
Synonyms: narrow cell fusion site following conjugation; narrow cell fusion site following conjugation with cellular fusion; narrow cell-cell fusion site following conjugation with cellular fusion
Parent terms: is a abnormal cell shape
